Organism: Candida dubliniensis CD36
Source: Gene Ontology annotations
Aspect: molecular function
Evidence codes: IEA electronic annotation

Genes annotated directly (1):
- KGD2 (alpha-ketoglutarate dehydrogenase): enables, IEA

GO term: dihydrolipoyllysine-residue succinyltransferase activity
Catalysis of the reaction: N(6)-[(R)-dihydrolipoyl]-L-lysyl-[2-oxoglutarate dehydrogenase complex component E2] + succinyl-CoA = N(6)-[(R)-S(8)-succinyldihydrolipoyl]-L-lysyl-[2-oxoglutarate dehydrogenase complex component E2] + CoA.
Identifier: GO:0004149
Synonyms: dihydrolipoamide S-succinyltransferase activity
Parent terms: is a S-succinyltransferase activity; is a catalytic activity, acting on a protein
